Organism: Homo sapiens
Source: miEAA, SM2miR mature

microRNAs (2):
hsa-miR-124-3p, hsa-miR-18a-5p

microRNA set: Methylphenidate
